keratoconjunctivitis sicca
Homo sapiens, Rat Genome Database disease ontology annotations

Drying and inflammation of the conjunctiva as a result of insufficient lacrimal secretion. When found in association with XEROSTOMIA and polyarthritis, it is called SJOGREN'S SYNDROME.

Identifier: DOID:12895
Synonyms: KCS
Parent terms: is a dry eye syndrome; is a keratoconjunctivitis
Child terms with annotated genes: Congenital Keratoconjunctivitis Sicca and Ichthyosiform Dermatosis (1)
Evidence codes: IAGP association of genotype and phenotype; IEP expression pattern; ISO sequence orthology

Genes annotated directly (10):
- ADSS1 (adenylosuccinate synthase 1): IAGP from ClinVar PMID:25741868
- AFG3L2 (AFG3 like matrix AAA peptidase subunit 2): IAGP from ClinVar PMID:20725928
- CCL20 (C-C motif chemokine ligand 20): ISO PMID:20007286
- CCR5 (C-C motif chemokine receptor 5): IEP PMID:16159632
- IL6 (interleukin 6): IEP PMID:10487957
- MUC4 (mucin 4, cell surface associated): ISO PMID:14507865
- MUC5AC (mucin 5AC, oligomeric mucus/gel-forming): ISO PMID:14507865
- NRTN (neurturin): ISO PMID:14507865
- SCN8A (sodium voltage-gated channel alpha subunit 8): IAGP from ClinVar PMID:25741868
- TNF (tumor necrosis factor): IEP PMID:10487957

Further genes annotated to more specific terms (1):
- SACK1H (scaffolding CK1 anchoring protein H)
